Organism: Homo sapiens
Source: Harmonizome dataset DGIdb Drug Targets 2026
Set type: drug
Association: protein-drug associations by data aggregation and curation
Measurement: association by data aggregation

Genes (8):
SYK LRRK2 GSK3B LCK AURKA AURKB JAK2 KDR

Gene list: GSK2646264
Link: https://dgidb.org/results?searchType=drug&searchTerms=GSK2646264
